Gene list: SLR 24
Species: Homo sapiens
Database: Enrichr library DepMap CRISPR GeneDependency CellLines 2023
Set type: genes whose CRISPR knockout reduces the fitness of a cancer cell line
Resource: https://depmap.org/

Genes (304):
VEZF1 GOLGA8N KRABD5 UBA5 CDV3 COXFA4 UFL1 SPTLC2 NCKAP1 TRAPPC2L VPS29 CARD10 KRTAP5-3 RAB18 SDHA UBE2S ATXN10 SLC35A2 HNRNPA2B1 SLC7A5 JAZF1 PTAR1 NDUFA2 CBLL1 LUC7L2
RPRD2 LCE1B PFAS ERBB3 GET4 ZRANB2 CHKA MDM2 NSMCE2 HNF1B NFATC2IP PTBP1 PIK3R2 RFC1 EMC6 ACACA MBTPS2 DOLPP1 STT3B S100A11 ADSS2 TADA3 COG2 TRAPPC13 IST1
STRIP1 SEPHS2 RELA EMC1 TSEN34 UAP1 FAF2 YEATS2 PNKP FPGS PRDM10 TMEM165 PSTK WASHC5 OR4D9 SINHCAF PPCS DNAJB12 RNF168 STAMBP LAMTOR1 COG6 CCNB1IP1 CRB3 DICER1
AHCYL1 DPPA5 SEPSECS GPATCH1 CDH2 POLR1G TNFSF10 RAB6A TAF5L SLC25A5 AKTIP NPEPPS ZNF559 ARF1 OR4N2 TPRKB PRKCI CA5A KATNB1 PDZK1 MTHFD1 CRK COMMD3 CDC25B OR4K1
KLF7 EGFR C9orf78 SOCS5 AGAP9 NUP58 GART SLC7A1 TYRO3 GET1 VCL WDR48 RGPD4 MMGT1 PARL NRBF2 SPATA31A7 DPM1 COASY PPHLN1 RBM18 COG5 EAF1 TAF6L LGALS9
PIGU WDR26 TMX2 OR4C46 VPS54 B3GNT2 UNC50 ABCD3 MGAT1 RAB7A ZNF273 OR7G2 VOPP1 FOXM1 SLC38A2 PKN2 TBL1XR1 VPS16 METTL15 RAB14 RAB10 ODR4 OST4 RPRD1B CAD
SLC6A8 PARD3 HAO2 KCNA10 FOXO3B TNNT2 ADH5 MT2A SOWAHC PPCDC BRI3 DPM2 SDHB CTC1 BAP1 ZBTB38 ZBTB7A BRK1 USP1 H2AC8 RAB1A SPTSSA SUZ12 ITGAV FERMT2
GOSR1 RPL41 MKRN1 SHC1 VPS52 BRD7 IDH3A UGP2 TEDC1 RICTOR GOLGA8R PLEKHM1 RRAGA STARD7 ERCC6L DUXA ERBB2 CPAMD8 CRYGD MDM4 WDR73 ENSA RTRAF UBE2H BRAT1
AMY2A ZC3H13 TRIO SLC25A38 ALG8 UBE2V1 PRPF39 SSBP3 C1D SFR1 EMC4 UMPS ARHGEF5 SPRING1 SCAF4 SLC44A3 SSX5 CEP97 GNB2 USE1 TRIM43 ARPC2 RRAGC PAX8 VPS39
MED7 ALG6 UFM1 LGALS9B NRDC GOLGA6L6 GPAT2 TLN1 ORC3 LIN7C LRRC37A2 SNAP29 BET1 RBM15 MAPK6 RFK SEC62 MTA2 RNF25 MIOS SSR2 HNRNPA1L2 TMSB10 PARD6B AQP7
COG7 NAMPT ATIC LAMTOR4 CEP131 DPY30 RBM10 PRKAR1A CNN2 PLG CDK6 XRCC2 SIGLEC11 KRTAP9-6 TSPYL5 PIGH C19orf25 CUL2 MAPKAP1 STT3A MBTD1 UTP14A EEFSEC SLC4A7 FAHD2A
EMC2 OR6C6 TEN1 KMT2D CTAGE9 EIPR1 RBIS HSD3B1 CARM1 CERS2 SLC3A2 PGM3 GOLT1B C18ORF21 COG4 WAPL SREBF1 OR8A1 RGP1 HEATR3 PTK2 RNF123 DLST DPM3 OR1E2
NACA2 IMPDH1 SCYL1 UFC1
